# Disorders of transmembrane transporters

Organism: Homo sapiens
Source: miEAA, miRPathDB Reactome mature

microRNAs (6):
- hsa-miR-3161
- hsa-miR-324-5p
- hsa-miR-3663-3p
- hsa-miR-376a-2-5p
- hsa-miR-423-3p
- hsa-miR-652-3p
